# negative regulation of adipose tissue development

Organism: Mus musculus
Source: Gene Ontology annotations
Aspect: biological process
Evidence codes: IDA direct assay; IEA electronic annotation; IMP mutant phenotype; ISO sequence orthology; ISS sequence or structural similarity

Any process that stops, prevents or reduces the frequency, rate or extent of adipose tissue development.

Genes annotated directly (6):
- Lmna (lamin A): involved in, ISO
- Inhbe (inhibin beta-E): involved in, IDA PMID:37523551
- Spi1 (Spi-1 proto-oncogene): involved in, IMP PMID:25409310
- Klf7 (Kruppel-like transcription factor 7 (ubiquitous)): involved in, ISS; IEA; ISO
- Pou4f2 (POU domain, class 4, transcription factor 2): involved in, IMP PMID:26670484
- Parp1 (poly (ADP-ribose) polymerase family, member 1): involved in, IDA PMID:32822587

Identifier: GO:1904178
Synonyms: down regulation of adipose tissue development; down-regulation of adipose tissue development; downregulation of adipose tissue development
Parent terms: is a negative regulation of developmental process; is a negative regulation of multicellular organismal process; is a regulation of adipose tissue development
Regulates: negatively regulates adipose tissue development
